CCR4-NOT complex binding
Sus scrofa, Gene Ontology annotations

Binding to a CCR4-NOT complex.

Identifier: GO:1905762
Parent terms: is a protein-containing complex binding
Aspect: molecular function
Evidence codes: IBA biological aspect of ancestor; IEA electronic annotation

Genes annotated directly (3):
- HELZ (helicase with zinc finger): enables, IEA
- RC3H1 (ring finger and CCCH-type domains 1): enables, IEA
- GARRE1 (granule associated Rac and RHOG effector 1): enables, IBA; IEA
